microRNA set: mir-1199
Organism: Rattus norvegicus
Source: miEAA, miRBase Family precursor

microRNAs (1):
rno-mir-1199
